Organism: Homo sapiens
Source: miEAA, NPInter precursor

microRNAs (1):
- hsa-mir-26a-1

microRNA set: BBX
